Sigma intracellular receptor 2 (TMEM97)
Therapeutic Target Database, clinical trial target

Gene: TMEM97
Synonyms: Transmembrane protein 97; Sigma2 receptor; Sigma-2 receptor; Meningioma-associated protein 30; MAC30
Class: TMEM97/sigma-2 receptor
Function: Intracellular orphan receptor that binds numerous drugs and which is highly expressed in various proliferating cancer cells. Corresponds to the sigma-2 receptor, which is thought to play important role in regulating cell survival, morphology and differentiation. Under investigation for its potential diagnostic and therapeutic uses. May play a role as a regulator of cellular cholesterol homeostasis. May function as sterol isomerase. May alter the activity of some cytochrome P450 proteins.

Drugs by highest clinical status
Phase 3: MIN-101 (antagonist)
Phase 2: CT1812 (antagonist)
Patented: Piperazinyl methyl quinazolinone derivative 2 (ligand); PMID30185082-Compound-53 (ligand); Benzamide derivative 3 (ligand); Piperazinyl norbenzomorphane compound 1 (ligand); Bicyclo-heptan-2-amine derivative 1 (ligand); Benzamide derivative 2 (ligand); Piperazinyl methyl quinazolinone derivative 3 (ligand); PMID30185082-Compound-27 (ligand); PMID28051882-Compound-XI (ligand); PMID30185082-Compound-28 (ligand); Piperazinyl methyl quinazolinone derivative 1 (ligand); PMID28051882-Compound-Figure9 (ligand); Fused aryl carbocycle derivative 3 (ligand); PMID30185082-Compound-54 (ligand); PMID30185082-Compound-14 (ligand); Benzamide derivative 4 (ligand); N-substituted 9-azabicyclo[3.3.1]nonan-3alpha-yl-phenylcarbamate analog 2 (ligand); Bicyclo-heptan-2-amine derivative 3 (ligand); Fused aryl carbocycle derivative 4 (ligand); Fused aryl carbocycle derivative 8 (ligand); Fused aryl carbocycle derivative 2 (ligand); PMID30185082-Compound-55 (ligand); Piperazinyl norbenzomorphane compound 4 (ligand); Benzamide derivative 1 (ligand); PMID30185082-Compound-56 (ligand); PMID30185082-Compound-63 (ligand); N-substituted 9-azabicyclo[3.3.1]nonan-3alpha-yl-phenylcarbamate analog 3 (ligand); Fused aryl carbocycle derivative 9 (ligand); Bicyclo-heptan-2-amine derivative 2 (ligand); Aryl azepine derivative 2 (ligand); Piperazinyl norbenzomorphane compound 2 (ligand); N-substituted 9-azabicyclo[3.3.1]nonan-3alpha-yl-phenylcarbamate analog 1 (ligand); Piperazinyl norbenzomorphane compound 3 (ligand); Fused aryl carbocycle derivative 1 (ligand); Aryl azepine derivative 1 (ligand); Bicyclo-heptan-2-amine derivative 4 (ligand); Benzamide derivative 9 (ligand); Benzamide derivative 10 (ligand); PMID30185082-Compound-57 (ligand); PMID28051882-Compound-XIV (ligand); Benzamide derivative 8 (ligand); Piperazine derivative 7 (ligand); Benzamide derivative 7 (ligand); PMID30185082-Compound-64 (ligand); Piperidine derivative 6 (ligand); Benzamide derivative 11 (ligand); Piperidine derivative 5 (ligand); Isoindoline derivative 5 (ligand); Isoindoline derivative 3 (ligand); Isoindoline derivative 4 (ligand); Isoindoline derivative 2 (ligand); Isoindoline derivative 1 (ligand)
Preclinical: ANAVEX 1007 (agonist)
Investigative: SM 21 (antagonist); 1,3-ditolylguanidine (agonist)
